positive regulation of glycogen biosynthetic process
Gallus gallus, Gene Ontology annotations

Any process that activates or increases the frequency, rate or extent of the chemical reactions and pathways resulting in the formation of glycogen.

Identifier: GO:0045725
Synonyms: positive regulation of glycogen anabolism; positive regulation of glycogen biosynthesis; positive regulation of glycogen formation; positive regulation of glycogen synthesis; up regulation of glycogen biosynthetic process; up-regulation of glycogen biosynthetic process
Parent terms: is a regulation of glycogen biosynthetic process; is a positive regulation of macromolecule biosynthetic process; is a positive regulation of glycogen metabolic process
Regulates: positively regulates glycogen biosynthetic process
Aspect: biological process
Evidence codes: IEA electronic annotation; ISS sequence or structural similarity

Genes annotated directly (1):
- DYRK2 (dual specificity tyrosine phosphorylation regulated kinase 2): involved in, ISS

Genes annotated directly: involved in, IEA (8):
- A0A8V0YJ50
- GCK (glucokinase)
- IGF1 (insulin like growth factor 1)
- INSR (insulin receptor)
- LOC101750560 (uncharacterized LOC101750560)
- LOC107051846 (uncharacterized LOC107051846)
- PPP1CA (protein phosphatase 1 catalytic subunit alpha)
- PTH (parathyroid hormone)
